# Plasminogen activator inhibitor type 1 deficiency

Organism: Homo sapiens
Source: Enrichr library Rare Diseases GeneRIF Gene Lists
Set type: genes associated with a disease
Resource: https://www.ncbi.nlm.nih.gov/gene/about-generif

Genes (40):
PROCR, PLAU, ATM, PPARG, SERPINE2, FURIN, SERPINB2, SPP1, TGFBR2, CBS, F5, SNW1, MMP13, FYN, XIAP, ADAMTS17, ANXA2, PROC, MTHFR, SPHK2, ITGB3, TF, SIRT6, F3, PLAT,
FASLG, MIR373, NFKB1, PLG, VCAM1, SERPINE1, RIPK2, TSLP, F2, TGFBI, TGFB1, ITGA5, GLP1R, BMP6, MIR520C
